Organism: Homo sapiens
Source: GTRD 20.06 (part 5 of 7)
Method: at least one ChIP-seq meta-cluster of the factor in the promoter, -1000 to +100 bp from the transcription start site

Bound genes, continued:
IMPDH2, PXMP4, IKZF4, HLF, ENSG00000246889, PNCK, LARGE2, PHEX-AS1, LOC100128770, H2BC5, MXRA7, DCLRE1B, R3HDM2-DT, AL121890.3, GRB10, SKIC3, ARRDC3, VAMP1, ZSCAN30, LEPR, FAAH2, ENSG00000223813, HNRNPA0, TBC1D8B, THRB,
NDEL1, C1GALT1C1, AL359710.1, COPG1, FMO9P, PARP3, NDUFC1, ENSG00000226954, PSD3, HLA-DMA, USP6NL, KAT14, TTC13, ITPA, AC079610.1, UBALD1, DRC3, TGFBI, SMURF1, RASAL2, NME2, LINC02476, ARSI, SPC25, AL589765.4,
MIR4736, ENSG00000257878, PCED1B-AS1, HES4, LST1, COQ8A, PAWR, MINDY2, AC125613.1, EPHB2, ANKRD13C, ZFHX2, GCGR, DNAJC24, KIAA0513, SERP1, AIG1P1, ENSG00000243295, MTHFD2L, RACK1, PDIA6, RSPO2, GATA5, JPH1, RN7SL328P,
P3H1, PAQR9-AS1, ENPP4, SYT14, MIR3928, LPP-AS2, ZNF143-AS1, FTSJ3, SMDT1, LINC02014, MIR4300HG, NOSIP, STX10, CERK, ZNF264, PAICS, NRAV, SRXN1, DCTN6, MT-TC, AL133410.1, ENSG00000278952, OSER1, LINC01348, VCL,
VAX1, EPRS1, PRR5L, IRF3, UBE2Q2, ZBED8L, ZNF23, FBXW4, FNBP1L, SOX9-AS1, USP7, COXFA4L3, ENSG00000250299, SEMA3A, PCGF2, FAM131B-AS2, FBXL5, MOGAT2, PHF23, ENSG00000217801, LSM1, ALDH1A3-AS1, ENSG00000249096, AC010729.2, MTLN,
TUBA8, EMSY, MIR17HG, C10orf88B, MB, ENSG00000230647, CDC42BPG, LNCOC1, FPGT-TNNI3K, SOS2, RAP2B, ALPK1, GIPC2, CLPSL2, RNF207, ENSG00000282836, SLC25A15, GPRASP1, AL445237.1, MUSK, LIMK2, TEX38, CNKSR1, PACC1, VPS26BP1,
TMSB4XP4, TFIP11-DT, SIX1, GPAT4, ENSG00000174678, ECE1, AC117473.1, ENSG00000269038, AP003031.1, DENND6A-DT, CDK10, TFAP4, CLHC1, P3H2-AS1, ENSG00000240435, PRDX3, CCDC66, BCS1L, AC012313.9, ENSG00000254727, EMC1-AS1, CASP4LP, NCDN, SLCO5A1, ZNF746,
EDC4, SRRD, ZFTRAF1, USP38, MYOM2, AC139149.1, ACAP1, DNAJC12, PTPN7, ENSG00000264668, OLFML2B, SGSM3, AGRN, CRCP, ENSG00000280302, DOCK4, KRT8, GRK5, OBSL1, PKD1L2, C22orf46P, FPR1, ENSG00000251450, TMA16, ABCA2,
IL11RA, ABCC11, RAB5IF, CDH1, IL21R, FBXO48, C1QL4, RNF227, ENSG00000279865, MRPS30, NFE2L3, CCDC157, CAPN10, RPL7AP81, HSPB9, MTMR8, TEX22, MED21, TRIM39, SHB, PELO-AS1, SCN1B, AP3S1, PPP1R3D, GLI3,
CEBPB, RBFA, RRAS, DCK, GOT2, TCF7, AKIRIN2, RNU6-117P, ENSG00000231027, RHEB, FOXJ3, STAT2, TAF7, ZNF174, DMD, ENSG00000276064, TEN1-CDK3, STEAP2-AS1, THOC6, RNU6-230P, LCP1, CITED1, RBM4, POLR2F, ZNF878,
MROH8, SPECC1, CILK1, LINC01285, AC019254.2, TSPAN17, CHD1L, F3, DYRK1A, TMEM126A, FOXA3, AL645941.1, MIR5093, ENSG00000233203, ENSG00000240790, ENSG00000256925, FCF1, FCAMR, DGKG, CPAMD8, AC010745.3, ENSG00000248503, AL359551.1, PANK4, GABRB1,
UNC5B, ENSG00000263020, LOC127814295, AC021134.1, LRATD2, ZNRF3, PAXIP1, ETS1, AHI1-DT, LINC00680, ENSG00000230227, PARP14, AL356441.1, AC005519.1, MIR6893, GDF7, PEX12, ADM5, GLUL, YWHAZ, IGLV3-9, RUNDC3B, FFAR4, RND2, SRF,
GCSAM, CROCC, DAPK1, CCNB1, UGGT2, ADCK2, HTATSF1, ENSG00000260899, CEP83-DT, UBXN6, CR1, PHC3, EVA1A-AS, ENSG00000279434, DAB2, RAET1K, DSC3, H2BC13, AP003396.3, ZBTB25, BCAP31, RAD52, CHRM1, LCA5L, POLG-DT,
DPH2, SUPT20HL2, MAPKAPK5-AS1, CD63-AS1, ENSG00000270607, ENAH, FGF9, PSMD8, MIR93, ZNF668, GNG5, TMEM218, ITGB7, WASHC2FP, MBLAC2, PPP3CA-DT, UQCC5, ZNF561, CST5, NANP, OSBPL6, TOR4A, EIF3L, TNNI2, TACSTD2,
AL365436.2, RPP38, HYKK, GET3, NT5DC2, TOPBP1, ENSG00000275437, ENSG00000259348, LOC124905134, PLAUR, SGO1, GRINA, FOXD3, AC067817.2, ARFGAP2, AIFM1, NEIL3, RNU6-1327P, BOP1, NUDT6, SFSWAP, ENSG00000112541, CCDC7, SIRT5, ENSG00000280187,
LAMB3, AC013546.1, SAMD12, MTSS2, ENSG00000258711, ENSG00000276722, RNA5SP85, PADI2, MEMO1P4, ZSCAN5A-AS1, ENSG00000237806, LINC01671, MT-ATP8, ENSG00000250039, JOSD2, SEC61G, MIR219A2HG, SNX27, LIMD1, YIPF3, PI4KA, LINC01779, SETDB1, CHD2, LINC01679,
MIR6853, AGTPBP1, ENSG00000244753, NDUFB1, ENSG00000233483, KLKP1, MCM9, ENSG00000283557, ADRM1, SLC15A3, ESS2, P2RX4, ISM2, WARS2, AC007100.1, ENSG00000273734, ENSG00000235189, LEF1-AS1, DTX3, DOCK6, ZFPL1, RFX2, TSSK6, ABCA11P, DYNLT2B,
GNB2, ZC3H11A, TMPO-AS1, REXO1, ENSG00000277269, RN7SL736P, ZGRF1, MAP6D1, RMDN3, SIDT1, SUCLA2-AS1, KCTD4, LINC01258, PAH, ENSG00000229539, MIR188, AC026803.2, SLC25A30, CHD3, SPANXB1, ROR1, LCE1D, LOC105370906, RPS15A, CD3E,
NKX6-1, USP34, DLC1, DYNC2H1, ENSG00000280014, WDR90, CHD6, ENSG00000264093, LINC00427, AL161645.1, LOC105372253, PTPRG, LINC00552, ENSG00000244513, FN3K, ATP2C2, MYO18A, PIN1-DT, ENSG00000253884, HIVEP3, ENSG00000253924, PTPRD, ENSG00000267002, FLNC-AS1, AL033528.2,
CACTIN-AS1, MAGIX, GPR107, ENSG00000213087, VWA5B2, PRKCSH, ENSG00000254887, ENSG00000238094, OLA1, MDK, RUSF1, LOC100506474, KLHL28, RNU6-617P, MRS2, ENSG00000277502, B3GNT5, TUT4, ZNF799, ENSG00000279591, HIRIP3, CADM1, DAB2IP, LOC124904890, PAIP2,
RNA5S11, ENSG00000256717, SHLD1, ANP32B, KARS1, BRWD1, ENSG00000260778, ASCC2, SCAMP2, DUSP16, HK1, AC239800.2, ANKRD36B, KDM4B, BMS1P4, RNF130, MRPL4, MACROH2A1, ASIC1, MOGAT3, TOP1MT, TRAF3IP2-AS1, RASSF8-AS1, LINC03015, TCIM,
ERCC6L2-AS1, CDK8, APPBP2, GTF3C3, OAT, AL033384.1, GPX1, DHX15, GSN-AS1, ENSG00000258568, TADA2A, SLC3A2, CASC11, ENSG00000188002, ZNF594, AL161757.2, AP000146.1, OTULIN-DT, ENSG00000258463, THAP7-AS1, ACBD3, ILRUN, PLSCR2, TEN1, PORCN-DT,
AL354861.2, ANKRD13A, CMTR1, KIF13B, ENSG00000234076, SUOX, RTF2, MATN1-AS1, BCL2L13, ENSG00000283176, NRBP1, ENSG00000142539, YEATS4, ENSG00000179082, ARL17A, ABCE1, MBOAT1, POLR2E, MBD5, LOC400627, GCNT1, LINC02622, BMP4, SBF1, RUNDC1,
AC037450.1, CNTN4, CORO2A, ENSG00000226767, LTBP2, SNHG17, ANAPC10, KIZ, LRFN4, NACA, RNU1-32P, ENSG00000246334, HNRNPAB, SDHAF4, ELOF1, GPR146, ADRA2C, GCC2-AS1, GPN2, ENSG00000224647, AC242988.1, GOLT1B, AL162595.2, CNOT2, CHODL,
AP1S2, RPS21P1, FILIP1, LOC124904542, NPPA-AS1, AC100778.3, LINC02227, NEFM, ENSG00000145391, SELENON, SNORA13, RSBN1, NSA2, KRT86, TRIM38, EPHB4, CHADL, SSH1, LINC02015, PCDHGC3, ENSG00000255401, YEATS2, ENSG00000259943, ASXL1, PRSS27,
C4orf36, ENSG00000254929, ITM2C, MCUB, STAT3, KLHL6-AS1, ASNSD1, TRIM3, SOCS7, MARK2, AC002310.2, SYCE1, MRPL28, TPM1, NAA25, FAM174A, MCTS2, MTATP8P1, MAPRE2, MINK1, ENSG00000218617, VPS11, LINC02851, LINC01906, ZNF818P,
ZNF641, KANK3, AL121790.2, STARD10, KCNAB1, ENSG00000183586, CRYZL1, ENSG00000228590, METTL16, SMC3, ENSG00000254363, KIRREL2, C8orf34, KMT2C, ZNF837, NLRP14, ENSG00000248873, CCDC174, BANK1, SCCPDH, ENSG00000100101, TRPM7, SH3BGRL2, CFAP53, ADAP1,
MED12, SLC35A2, AC008738.1, ENSG00000230043, PRR3, ENSG00000197536, ODAD4, PRSS22, CCDC82, ENSG00000277602, ENSG00000260352, ENSG00000256966, ENSG00000215790, ASAP3, RFXANK, LRPPRC, ENSG00000279766, AC020978.4, TCF19, CDC20-DT, FGFBP2, ITCH, GABRE, LIPA, PDGFRL,
ENSG00000257129, ABCB9, SLC29A2, RSAD2, ACVR2A, MMP7, TNRC6A, PDZD7, ENSG00000280155, ETV3, ENSG00000258741, LIG4, KXD1, FLRT2, KLF5, ENSG00000255507, CELSR1, HCFC2, CTDP1, CBLN2, ZNF410, TUBB2B, SAXO3, CREBL2, RNF34,
PDGFC, P3H3, KCNQ4, STT3A, ZNF804A, AC012358.3, EXOSC8P1, AC116351.2, KCNB2, GGCX, INCENP, AC006449.1, ENSG00000231188, TMEM140, AGPAT4, ENSG00000249747, MAP4, LINC01778, NDUFA11, NADSYN1, ZBTB17, IPO13, TRAPPC13, MIR567, CAMLG,
B4GALT4, ZNRF3-AS1, AL807752.5, MAGEB2, TUBG1, KLHL2, ENSG00000251445, AL390294.1, ANKRD42-DT, MIGA2, RN7SKP127, ENSG00000263293, ENSG00000215067, PTGR3, MALAT1, AC068389.2, ITPK1, EXT2, NQO1-DT, ZBTB24, CTTNBP2NL, PRKCE, MCTP2, ENSG00000261575, P4HB,
ADAM5, PCK1, ENSG00000270619, B4GALT3, FOXA2, ENSG00000283263, ENSG00000272192, ENSG00000257512, ENSG00000267583, TZMP1, GUF1, ZNF582-DT, ENSG00000278026, RSPH1-DT, PJA1, PGBD2, TJP1, CHSY3, AC105105.3, ELANE, AKAP8, ZKSCAN3, ST20, RHOBTB1, MAP2K3,
AC018926.2, SMC1A, CPLANE1, GIMAP8, SLIRP, CTDSPL2, RNA5S13, ZNF875, RBL1, SRP9, ENSG00000224916, POU5F2, PLEKHA8P1, DMTF1, CANX, MED19, GPNMB, AC131934.1, PDE7A, RCN1, KIF20A, ENSG00000227118, CPSF3, MOCS2, AC078846.1,
SFXN4, PRPF3, BCL7B, TOX4, ENSG00000259372, COG7, ENSG00000265015, EFCAB7, MED22, FRMD7, ZNF503, C6orf47, LGALS3BP, MUTYH, DLG2, SERPINB1, LINC02950, FANCB, VWA8, ADAMTS3, DCTN4, TMEM43, PIK3R5, ENSG00000223475, DNA2,
TGFBRAP1, NGFR, STAM2, CUEDC2, ENSG00000271938, TH2LCRR, ZC3H7A, ZEB1-AS1, RBM15B, SPRING1, FIGNL1, IGFBP2, SNAPC5, AL592430.2, ANKRD24, CSTF3-DT, APOL2, ZNF391, RF02164, ARID4A, RHOJ, RELCH, GIGYF2, ARSG, ABLIM3,
AL390816.2, SRP72P2, PALM, LYPD6, ANKS4B, PLCB2, CRB3, PRDM10, HMGCL, SNHG8, ULK1, RNU5D-1, CFAP61, ENSG00000224220, FNTA, LOC107984643, C1RL-AS1, RPL15, PPP4R1, ZCCHC14, AC004477.3, ENSG00000225442, ENSG00000254481, CCDC86, NVL,
INO80C, SETD4, JMJD7-PLA2G4B, SNORA24, TSC22D4, NRSN1, CEP250, ARPC1A, LACTB2, INPP4A, TLCD5, SLC35A1, STAT6, ENSG00000249967, LYSMD3, ENSG00000267340, NUP58, TMEM109-DT, PACRGL, RUSC2, FBXW5, CBLL1, KLHDC8B, ENSG00000237931, KRTDAP,
SDHAF1, PSMA3, ENSG00000178882, ALG1, ATP5F1A, LINC03065, TMEM47, SLC7A5, MTCL1, AC010335.1, GRAMD2B, RNU6-992P, RIPOR3, RAB11A, RGS12, MTDHP5, AKR7A2, IGLV3-6, LOC105371899, DNAJA1, SART3, ZFP2, DCAF4, STPG2, HNRNPC,
MT-TN, MORC2, SPATA31G1, GLT8D1, KIF3B, TRAT1, LINC01087, GANC, ABITRAM, ENSG00000263917, LUC7L2, AC026202.3, ENSG00000235316, PIP4K2B, HIP1, SELENOS, FBXO27, FAM13B, ASF1A, ARAP1, ODAD2, TMEM120A, TAF7L, SPTLC1, CMTM5,
AC025370.1, SMARCA4, SKA2, ENSG00000229388, ANKHD1, ENSG00000267480, CCDC28A-AS1, NEXN, IRF2, HNRNPA2B1, GOLGA7B, SPIN1, CLGN, FLCN, MT-TI, ALDH3B2, TMTC2, ZNF665, ENSG00000233613, MSH3, PANK2, RN7SL473P, U8, MXRA8, ZBTB8B,
LINC01484, FARP2, HNRNPF, LDHC, VPS36, SOX13, FOXN3-AS1, PDE6D, AP001269.4, C2orf42, CXCR3, SS18, MRFAP1L1, SDK2, LINC02026, ELP3, IGHV1-69D, ZNF524, ERICH1, RAD1, TRIM7, MTFR1L, ENSG00000224157, ENSG00000251309, ENSG00000229220,
NFIA, LAPTM4B, FRAS1, EBPL, CFAP95-DT, ZNF816-ZNF321P, L3HYPDH, TRIM22, ENSG00000224344, PPP4R3B-DT, AL020997.2, AC106739.1, MIR3938, MOV10L1, USP18, SPRYD3, MIR4754, PCNX1, MIR1-1HG, SNRPF, MZT2B, ANKRD53, SAXO2, XRCC3, ENSG00000279809,
LMO2, KCNIP2-AS1, ENSG00000278324, EIF4G3, NEMP1, RNASET2, ENSG00000259319, PROKR1, RPS8P1, PAPOLG, ZNF771, MATCAP2, AC139493.2, KLHL20, FAM193A, WDR87BP, IGSF1, UBAP2, PKP2, RFXAP, KMT2D, LOC100128362, SLC37A1, DNAJC27, ALDH3B1,
ELL3, OAS2, FERMT3, CNR2, ENSG00000187695, ENSG00000271309, ENSG00000175170, SLC25A28, ALDH3A1, AC243960.1, MXD4, CDC6, TRBJ2-2P, HCG15, HOXA7, ENSG00000268186, CEP57, AC022098.4, FANCD2, ABHD3, ZCCHC17, HDAC5, THBS1, AC008736.2, RIMKLB,
FREM1, ASB8, YBX2, PABPC1L, RFT1, XKR8, LINC01819, INTS14, GLMP, AP000347.2, ZCCHC4, AC017053.1, RN7SL636P, C5orf58, ENSG00000254733, TAOK2, TDRD15, UBL3, CPQ, UBTF, ALKBH8, CD81-AS1, NGDN, ST6GAL2, TCOF1,
POLI, GPC1, SFXN2, TRAPPC1, SNX30, EXO5, HLA-F, GMNN, STK32B, MCOLN1, PRMT1, PIK3R3, GALNT7, DPCD, CCDC57, ENSG00000250432, DIDO1, IFITM2, KRT40, EIF4A3, WDFY2, LINC01010, OR2B6, ME2, LINC00839,
AIM2, RBM34, SLC7A2, NTPCR, AP001189.5, BAZ2A, DDX43, AC011753.2, GBX2, SLC4A2, PWWP2A, NRIP3-DT, SNORD84, AVPR2, SLC30A6-DT, RHPN1, SOX21, ENSG00000272834, NLE1, SRR, FOSL1, ENSG00000272057, ATP6V0B, SLC49A3, HAPLN2,
AC016405.2, FITM2, RAD54L, DDC, ZNF473, RPL13A, TEX19, RHPN2, TRUB2, ENSG00000234060, AL109838.1, IKBKG, ENSG00000277041, UBXN7, MPP1, PYGO2, APOC3, FOXRED1, ENSG00000260000, KLHDC10, HTR1A, ZNF213-AS1, PLEKHH3, GRM5, RALYL,
LINC01356, NET1, LINC01582, ARHGEF3, AC009087.1, TAC1, GBA1, ZNF486, CENPI, COA6-AS1, MESP1, RPL26P29, BBOF1, ANO1, ASGR1, WNK1, ENSG00000229325, PDE4B, MIR548AW, FKBPL, ENSG00000279827, IDH1-AS1, PPP1R2, ZBTB34, ZSCAN25,
WHR1, ENSG00000280032, ACTR1B, ENSG00000238063, MIR941-4, PCDHA10, TMEM205, AC005323.1, JPX, CHPF2, POLR2L, EDEM3, PSD, NCK1-DT, ENSG00000279227, CDYL, MAN2B1, ATP5MGP7, ALOX12B, PFN4, ARHGDIA, JMJD4, NEDD8-MDP1, AC011455.1, DPH1,
NKIRAS1, HS3ST2, ELMO2, RBM20, LIX1, DHH-AS1, APH1B, HCG22, NAAA, LRRC36, SNHG20, ENSG00000197182, HCRTR1, SOWAHB, RNU5A-1, DDO, LCE1B, NTMT1, TMX4, AKAP11, NDUFS1, SNHG26, C11orf65, FEZ2, SNX9,
ZKSCAN5, ABCC5-AS1, MTDHP1, PTGES3P4, CTCF, MEF2D, UTP6, C12orf75-AS1, MT-TE, MIR4505, SYNPO, DERA, DYRK2, PRELID3A, ENSG00000269054, ZNF814, STK17B, SNHG16, ITIH5, RPL34P6, ATP10A, RBFOX1, DDX60L, RHOU, DUSP23,
ENSG00000279641, RBMS3-AS3, FAM20C, ENSG00000236957, MAP3K14, ARF6, AC018521.7, GOLGA4-AS1, AXL, SNORA7A, YPEL5, RASGRP1, LARGE1-AS1, TTI2, TRAJ35, ENSG00000250600, ENSG00000250634, CNN3, PABIR3, AC016738.1, SLC12A5, AC040934.1, ZYG11A, IGDCC4, KHDRBS1,
ENSG00000231933, IL32, LSM8, ENSG00000275406, WTAP, RIPK2, RAPH1, AC005757.1, IFI27, CEP63, ARHGAP19-SLIT1, AC007563.2, MSH6, ZNF484, H3P19, ADNP2, LAMB4, SYDE1, SKIC2, PABPC4, C7orf57, HSD17B8, ADAT3, AC090360.1, IQCB1,
SNORA78, TMEM200B, FGFR3P4, MIR155HG, ENSG00000230690, PCBP1, ZNF33A, SLC36A4, ENSG00000236008, ENSG00000264920, LINC01124, LOC101927605, LSM6, LINC01470, NUP107, ENSG00000244619, ADAMTS13, SORD, LOC100506235, PRDX2, DYM-AS1, AHI1, ENSG00000231643, EPN2, STX17,
RPS6, SARS2, PIEZO2, TARDBP, URI1, LIPT1, ETV6, ZNF616, CA14, TRAPPC9, OPRM1, ENSG00000280734, TEAD3, NUTM1, RASSF2, EIF4B, ENSG00000259867, DNAJC16, CPEB4, ENSG00000255568, NTN4, PTPDC1, HPD, FBXO7, TSHR,
NPHP3-AS1, SKIDA1, GUSBP1, MMAB, CYB5A, ENSG00000231770, SNHG31, PSMD5, ENSG00000253477, TMEM229B, ANO8, COQ9, ENSG00000249141, IL9R, SNHG19, HSPA2-AS1, ENSG00000268107, AL161668.1, LOC124904154, ARPC4-TTLL3, ENSG00000280161, TBC1D23, RN7SKP130, SLC2A9-AS1, ZKSCAN8,
ZNF329, USP40, SECISBP2, LRG1, ENSG00000279982, CEP44, OTOP2, HABP4, KAT6B, AREG, AC106795.3, AKIP1, HDHD2, SCUBE1, RNLS, ZNF56P, ZNF627, GLIPR1L2, DSCAML1, STON1-GTF2A1L, SMG1, SCG3, STXBP4, RESP18, AC020931.1,
AC002456.1, CYB561D1, AC002368.1, FKTN-AS1, AL355303.1, NFKBIL1, SCARNA2, E4F1, L2HGDH, MORC2-AS1, TEX2, EMG1-1, CNTROB, NICOL1, E2F1, RPL22P19, MITD1, ATIC, MIF4GD-DT, ENSG00000240429, LAX1, FUNDC1, IGHJ2, GCC2, DAO,
AC009133.4, RSU1, ENSG00000276100, SUSD3, EN1, FBXO34, ENSG00000279450, ADGB, AC012501.2, AKR1C1, MLKL, MMP16, NFRKB, MANBA, SNRPA, NCBP1, ENSG00000227508, KCNK12, SDHAP4, INHA, TRMT61B, DCP1B, TGM5, AKT1, ZNF782,
GOT1L1, Z93930.3, TMEM223, FAM131B, PLEKHA1, RGS22, NR0B2, EPC1-AS1, MAP2K5-DT, JMJD1C, GGN, PGBD1, MIR3131, CRELD2, ELP2, COPS7A, AC009088.3, MTMR10, ZNF843, AC015849.2, TMEM63A, ENSG00000278953, ENSG00000277981, CAMK2G, CTAGE12P,
XRCC5, LURAP1L-AS1, SLIT3, ENSG00000130703, DNAI1, ENSG00000253445, LMAN2, SUMO2P14, LOC105376429, CLDN12, GPS1, CPA4, ENSG00000214826, ANAPC1, CABP1-DT, RPF2, MALT1-AS1, CDC25A, THAP9-AS1, PCID2, SPTLC2, CBX5, ABCB8, BMPR1A, NDRG4,
AC015813.4, ZNF420, COPS9, BAIAP2L1, ZNF691, USPL1, SETD1B, LINC01419, DENND11, TSPAN7, LEFTY1, INTS6, ENSG00000225981, SIRT6, ITGB5, LINC00898, ENSG00000232063, MIR4458HG, IFIT2, PTPRH, DHX9, NEMP2-DT, BRMS1L, PABPN1, SKP2,
ZNF71, MIR454, HS1BP3, HERPUD2, LETM1, KLHL26, TSPOAP1, INTS10, BTBD8, IER3, MIPEPP3, AC009831.1, DEPP1, TM7SF3, LOC124902453, MAPT-IT1, DDX31, PSMD13, NDUFV1, RAC2, ENSG00000231208, SNORC, DHRS4-AS1, PLD5, MIR23A,
TMEM150A, PLLP, DSCR9, MEI1, CEACAM16-AS1, PPP4R2, HACD1, RAB40B, CRTC2, AL358790.1, YBEY, MTNAP1, TCF7L2, CCNJ, ENSG00000223965, MS4A1, LAMB2, ALDH16A1, HTD2, FBRS, RNASEH1-DT, RNF8, ZNF354C, ST8SIA5, TBL2,
NT5DC4, HIF1A-AS3, NDUFC2, FXYD6-AS1, SLC22A17, BEX4, ZNF320, ENSG00000264575, ENSG00000242198, LINGO1, FAM174C, IRX5, EDEM2, AC084809.1, BNIP3, REPS1, C1GALT1, ENSG00000244541, TMCO2, RPS15AP40, FGF13, FBXL4, USP20, RHOBTB2, ENSG00000227438,
CTPS1, KHDRBS2, ENSG00000270605, ANGPTL2, EFHD2, ZNF74, IRF2BP2, NANOS2, ADD1, ACP2, PMAIP1, AC114401.1, MAGI1, CATSPERT, WFDC2, SNRPA1, HMGB3, FNTB, C1orf122, MRPS18B, DDX3X, RPL36AL, TASL, AC083900.1, COL12A1,
C18orf63, FLT3LG, FJX1, STYK1, ESAM, TDRKH-AS1, FKBP8, ST20-MTHFS, TLCD2, TYW1B, AC110285.6, SAPCD2, HSPBAP1, RPS4XP10, GSPT1, IGSF3, ENSG00000266718, BBS1, IL6ST, AC138466.1, TARS2, TRIM29, TANK, STARD4, ROCK1P1,
ENSG00000273272, STK17A, ENSG00000231304, PLK3, ENSG00000226756, HDAC6, IRGQ, MAPRE1, CCDC83, UBE2S, LOC390332, CABYR, TNFRSF1A, AC087164.1, TSR1, NDFIP1, ENSG00000204121, PIGT, ADGRA3, ENSG00000283479, STK3, USP27X-DT, SERINC4, EMX1, ENSG00000226400,
DCDC1, ZFYVE28, LOXL1-AS1, AL121890.5, TOR1AIP2, ENSG00000264772, ENSG00000167807, C1orf52, YIPF6, RSAD1, KIF16B, MYL3, OSCP1, POPDC3, SUSD6, ATP6V1H, POLR1E, SLC7A6OS, PHF12, ENSG00000224988, UBB, AGPAT2, TUBD1, ZNF646, CCNQ,
ALG14, LOC124906013, IDH2, VIM, CFAP263, GPX7, APOL1, SEC61B, MYOM3, PXN-AS1, SOWAHD, TOB1, AC093010.2, HDAC4-AS1, NCAPD3, RNY3, EDARADD, GBA2, TMEM164, ZNF560, NR2C2AP, PER1, GAA, TRMT6, WBP1,
DGAT2-DT, UGGT1, GABARAP, DAAM1, SYT9-AS1, ENSG00000224448, KIFAP3, MSH2, ENSG00000255050, TMX2-CTNND1, ROBO3, ETAA1, PKNOX1, SFMBT2, AC117394.2, RAB30, OSBPL1A, FAM169BP, FBXO25, LINC02047, MMD, EDC3, ZNF608, SURF6, PAGE2,
NEPRO-AS1, ENSG00000242337, SLC8A2, CT75, B9D2, PPL, AC134043.2, LEMD1, LINC02175, FXYD2, MID1IP1, ENSG00000257830, Metazoa_SRP, WFDC13, SCIN, CT70, SNHG7, ZNF408, CD164L2, MIR7-3, ENSG00000270354, LAMTOR3, CDC7, ENSG00000250999, DRC1,
ZNF829, ENSG00000272657, AC114271.1, AL031432.3, HNRNPUL2-BSCL2, AKR1B15, HEG1, POLR3A, WDR35, STOX1, ENSG00000270177, VAPA, LOC124900242, PENK, STAT5A, POLD2, MT1F, LINC02321, NPPB, ENSG00000254692, BICRAL, DPH3, PSMB1, LINC01480, HPR,
C5orf15, PRLR, ZNF141, RHBDD2, AL157904.1, SMPDL3A, ENSG00000255093, LINC02473, AKIRIN1, MIR5194, RCN3, FAM86C2P, MIR4425, CCDC25, CYB5R5, MTMR1, SACM1L, MIR941-5, AF038458.2, HOXD1, DCTPP1, LETMD1, MCM3, SPRY4, NRG3,
RBM12B-DT, C8G, PPP4R3A, IQGAP2, CCDC179, ROGDI, TRCR1, NUDC, PIK3CB, RPTOR, AC008543.5, BABAM1, HS2ST1, ARFIP1, UTS2B, MTRES1P1, ZNF30, PHF7, ENSG00000279306, OTUB1, UBE2V1, AL162311.3, YAP1, EMP3, GRIA2,
SURF1, AL157414.1, CLDN5, CLYBL, HIST1H3C, CDS2, ZNF644, ENSG00000255292, ZKSCAN2, ENSG00000280850, MORF4L1, SLC7A6, CHRNB1, COL4A2, FCGR2A, TRIM5, BRD2, LMLN, MAP3K1, ARHGEF17, SLC25A34, CPB2, RPL23AP79, DBH-AS1, SNX11,
TUBB2A, AC008676.1, FAM86B2-DT, RNU6-883P, MPDU1, MPZL1, KCNS2, MIR5089, RAD51, DERL1, LOC101929130, ENSG00000257135, GLRX3, FGF12-AS2, RCAN2, ENSG00000283515, ITGA5, RPL17P2, LY6S-AS1, GRK1, C15orf40, AC006115.1, KLHL8, CYTH1, ENSG00000215477,
ENSG00000253217, ENSG00000225216, ENSG00000141979, EVPL, TRMT112, RNA5SP478, CD8A, PACRG-AS3, OGFR-AS1, TMEM250, ASAH2B, SNRPN, AP001189.4, NELFB, UBE2D4, KCNS1, UGDH, NHLRC1, MAT2A, COG4, CHI3L2, MIR4493, MIR3147, AC100793.2, HEMK2,
AC010974.1, SGIP1, CIMIP1, TBC1D25, AC067930.1, UBL5, SPHK1, PCM1, NF2, ENTPD3, TBP, ARPP21, FANCA, RETSAT, CUL1, FAM50B, LRRTM2, RRP7BP, KCTD16, AL355483.1, ZFX, NCBP2L, RNF13, C13orf46, ENSG00000259687,
RGS17, PBRM1, STON2, PCBP3, LINC01098, SEMA3C, SNORD118, ECI2, ZIC5, ID2, ANKRD40, ZNF467, AC000403.1, RNVU1-6, OPTN, FBXL7, CDK17, SPACA6, ACP6, ACOT11, DNAJC5, ENSG00000137843, RNU4-21P, NECTIN1-AS1, HSD17B1-AS1,
PRF1, NUDT7, SORL1, ILDR2, GLS, RPS17, CCDC88B, SLA, AC015802.4, UBE2G2, AC106028.4, AC091979.2, ZNF576, LOC105369885, CEPT1, LANCL1, RNU11, SMARCAD1, LOC101927687, ENSG00000264057, ENSG00000223398, PELP1-DT, CD302, RNU6-293P, IRAK3,
RHEBL1, DPH5, GDF5, ZNF517, ENSG00000255145, GNAO1-DT, IPMK, WDFY3, LOXL2, PMVK, ENSG00000280778, ENSG00000224358, ENSG00000249740, GAS1, FEM1C, TMOD3, KIF15, RNU2-2, TMEM191B, ENSG00000232104, AC005280.1, FKBP11, ENSG00000260806, FADS2, CLIC1,
PCSK1N, RPL32P3, AC005920.4, SNAPIN, UBXN4, BRK1, ENSG00000234206, AL355297.2, CFAP68, DNAJA2-DT, ENSG00000228274, ENSG00000279093, AC017104.1, PRKRIP1, SPEF1, ENSG00000261423, SIGIRR, NECAB1, AC087752.3, PRPF40A, LCT-AS1, ZNF84, AL138918.1, ENSG00000253133, BMP2K-DT,
CDC37, SAAL1, LLPH, MED7, LRRFIP2, EFNB3, APBB1IP, BEND7, NUDT1, AL357054.3, ENSG00000273184, ENSG00000278665, ENSG00000283332, TIMCC, TTC32, LINC02901, R3HDM1, PLPBP, ENSG00000283155, ENSG00000273432, MAL2, RUMY2, TMEM114, ARHGAP25, HAUS1,
ATP5MJ, TRANK1, ENSG00000271949, CUL3, TBXA2R, ENSG00000261348, TET2, AC239868.3, AP005137.2, KLK10, MALL, SURF4, MIR760, BTNL9, ZMYM4, AC233992.1, ENSG00000237775, AL645608.1, ZRANB3, IFI6, ZNF764, AC012615.1, KIAA0040, SLC25A16, ENSG00000255790,
ENSG00000234789, C12orf76, TMEM129, AC009163.1, CEP55, VTRNA2-1, TSTD1, IRF2BP1, PIGO-AS1, ENSG00000279281, ENSG00000225870, ZIM2-AS1, TMEM167A, RNVU1-2, ACAA1, ST8SIA6-AS1, TTL, ENSG00000230185, CRPPA, KCMF1, ENSG00000233117, TMEM79, MARVELD1, LITAF, HS6ST1,
PRKAR1B, APBA1, BLOC1S2, AFG3L1P, CANT1, TMEM102, MAN2B2, AC007993.2, DNAJB2, ENSG00000230375, TRAF2, NRSN2-AS1, ACAP3, LPGAT1, DPYSL5, CDPF1, EXOC2, RBP1, GALNT16, DNAJC17, AC091965.1, ARHGEF1, PIERCE1, MIR3939, RILPL2,
ENSG00000276556, WIPI1, PSMB3, AC025283.2, ADAM9, CCL4, CALU, FCSK, S100A3, UFSP2, THAP11, TNFAIP8, NOP10, SMG1P3, AL049840.4, TSPAN3, RNU5E-4P, NIF3L1, ACP3, KDSR, HHAT, KREMEN2, SLC66A1LP, SIN3A, LSM5,
FOXL2NB, NUFIP1, MCFD2, TREX1, CAP1, PHC1, MSRB3, LGR6, ZFP41, ERICH6-AS1, PER3, LHCGR, RPL30P12, ZBTB20-AS5, SEL1L2, ENSG00000270024, ANKRA2, RRP8, PDE1C, NR2E3, ENSG00000237004, ENSG00000260526, AL596094.1, TRIM52, IQUB,
INPP5D, ENSG00000283010, IMPACT, LINC01273, CCPG1, GPAT3, PICALM, TMEM200C, AP001025.1, HBS1L, LMBR1, BMPR2, SNHG33, IL23R, ZBTB45, ENSG00000259700, ENSG00000224126, PRKCG, ENSG00000280310, SLC41A1, SP4, ENSG00000258620, ZNF285, ERBIN, ENSG00000236930,
KATNIP, BMP8A, DUSP7, QSOX2, KDM2B, RPS9, AP1M1, MIR193BHG, MAPK9-DT, NR1D1, NABP2, LRRC41, ENSG00000220937, RNA5SP333, L3MBTL4, RASAL3, KCNIP4, DDX17, NAV1, USHBP1, B4GALT7, RUSF1-DT, ENSG00000239408, ENSG00000254553, ENSG00000279140,
AC091564.6, AC002128.1, LILRA2, LOC100418965, KHSRP, PELATON, HYAL2, LOC124901355, GBP5, AL590787.1, PPP2R2B-IT1, YIPF4, ENSG00000186448, PGA3, TRAM1L1, APEX2, SLC35D3, ENSG00000267699, FAM184A, IQCJ, SART1, OVCA2, TXNDC16, TTC3, COMMD9,
DIS3, ENSG00000280232, ZBED4, SPTBN4, ENSG00000235319, UBE2J1, PRXL2C, TTBK1, GJD2-DT, ENSG00000255198, ENSG00000267036, CASP4, TMEM235, ARL4C, GPR176-DT, CCDC122, LINC02569, ENSG00000253852, FAM219B, ENSG00000251396, SAFB, F10, JAKMIP3, ITGA2, ASTE1,
IWS1, SLC1A5, INTS3, REN, ENSG00000239809, TRMT2A, MKLN1-AS, FGA, ADIPOR2, AGA, ENSG00000267261, CAMK1, ALG8, EXOSC7, RGS4, MAP4K3, NOTCH2, NEDD8, RAB1A, RAB39A, ZNF503-AS2, PTPRA, CCDC33, GH2, WNT11,
CSTF2, ZNF43, FCHO1, DMRT1, FZR1, ENSG00000215156, ENSG00000258101, ELOVL4, ENSG00000234627, AC008734.2, RAPGEF2, FOXC1, TLN2, PUS10, STX5, ZYX, LRRC56, DYNC1LI1, ENSG00000280163, RALGPS1, DNAJC1, DRAXIN, ESCO1, LRRC69, LOC400622,
LENG8-AS1, PPP2R2A, MED25, MIR4470, BIRC3, LINC01623, PNN, DZIP3, TAF1L, NT5C3A, MIR3195, STT3B, GBF1, AGFG1, POFUT2, SRSF10, ZNF407, BKGD, NEUROG2, NCAM1, GALNT10, AIMP2, DPYSL2, SRPK2P1, TMEM259,
BLNK, ANKRD50, AC008406.3, ENSG00000228506, ENSG00000257489, UTY, RPS26, GNMT, SYNRG, DYRK3, CHD7, AC005329.2, SNORD25, MS4A14, ZNF480, RUNDC3A, IFNAR1, C1QTNF3, AL121985.1, ENSG00000243993, SSR4P1, NPAS2, CES3, EML3, EXOSC2,
AC103925.1, TOMM7, PGAM5, PRPF8, OR7A5, SMPD4BP, PIN1, ASZ1, CEP41, VWCE, YJU2, TCP1, POMGNT1, TXNRD2, GMEB1, GLTC1, RTL8B, HSF2, SHMT1, EPB41L2, SDC4, APOBEC3G, ACOXL, CORIN, OLFM2,
MTTP, RUBCNL, ESD, LINC02733, ENSG00000250979, AC005920.3, SLC22A20P, CDC26, AC006511.4, IFT38, SH3BGRL3, SAXO1, POGLUT2, ZDHHC7, SCHLAP1, CPTP, LOC100287290, ZNF444, CCDC137, AL512310.9, AC100788.1, C8orf82, HCCAT5, SGMS2, FTL,
RALGDS, XRCC2, RGPD8, PALS2, PPP1R3B, COPS8, AP003119.3, SLC25A17, FBXO31, RNU7-1, LMBR1L, DHDH, ENSG00000248227, ENSG00000277142, ENSG00000233225, CC2D1B, AL136295.2, TBC1D30, PLA2G4C, ZNF22, ABI3BP, BARX1, RADIL, ENSG00000265690, TMED5,
VCAN, MIR1185-2, LHX6, ENSG00000270504, CALHM6, ZNF649-AS1, FBXL17, LINC00365, ENTREP2, MMS19, ENSG00000234107, PLEKHH2, RNFT1, GLYATL1-AS1, ZNRF2, MRPS15, MIR5787, SERPINC1, ENSG00000259753, ILF2, ORC6, EPCIP-AS1, GNB5, LCLAT1, NFIL3,
RMND5A, PIMREG, GPR160, TVP23C, MTND4P12, AFG2A, SNHG11, ENSG00000269921, GSEC, AC006116.9, TFAM, MOCS1, CD44, ZCCHC18, SLC27A3, S100A5, METTL22, ENSG00000225386, RNF125, TTK, TRPV2, AP001160.2, YDJC, LIG1, ENSG00000206120,
SLC9A2, ZNF230-DT, NEK6, AL513211.1, RPL39, PHLPP2, RIF1, SPATS2, L3MBTL2, RAB11B, LRRC42, AL590666.3, SMCR8, OPRK1, AC005540.1, ENSG00000267268, OXGR1, MCAM, CDKN1A, GALNT14, B2M, AL117379.1, LOC283038, ADO, NAGPA,
AL034349.1, CDCA8, XBP1, AC114730.1, KLF10, MED13L, ENTPD1, ATP2A2, MDH2, ABLIM1, METTL27, ENSG00000239899, WDR83OS, KDELR1, CCDC162P, ENSG00000232963, ENSG00000272410, ERICH6, IER5L, ATF6-DT, HOXA4, ENSG00000223436, PLIN5, NIPA2, HJV,
UNC80, SHLD2, SEC24A, ENSG00000255439, ENSG00000262879, GTF2H4, UPF2, RNVU1-28, NRDC, SHC2, ENSG00000281126, EPHB3, MTFP1, KMT2E, CDH3, EMC6, EIF4A1, FLJ33534, KRT18, METTL4, ENSG00000255299, CDK5R2, ENSG00000279905, ENSG00000253379, LINC01563,
LMTK1, ENSG00000253196, F2RL3, ICE1, AC011257.1, NBR1, ST13, ENSG00000258082, ENSG00000279660, PVRIG, ENSG00000259275, POLR3F, AASS, NT5C, ENSG00000233626, AC064836.3, ENSG00000245468, AL590822.1, AK3, AP000282.1, RUNX1T1, PRELID2, SLX4, ENSG00000248101, MAP3K10,
ANKRD42, VANGL2, LINC00933, AC034238.2, PRR11, TSPAN18, TAF2, AC006449.2, MRPS9, FDX2, PPCDC, SMAGP, IQCC, USP41P, LOC124900339, MT-TK, CDCA7L, PGM1, TRMT10A, LZTS2, LINC02307, PLXNC1, LOC124906892, ACSL4, ZMYND15,
LOC102723305, VARS1, ENSG00000176659, LINC01465, NUP188, RGS7, DEDD, NAA30, DGCR8, ENSG00000267475, AZI2, RTN4R, CDH13-AS2, RTL9, ANK3, ENSG00000249539, PRRT1B, NPL, ENSG00000272994, CBX8, PVT1, MIR4536-1, ENSG00000243491, AC018521.2, AC000067.1,
LMCD1, ZNF319, C17orf67, TUBA4B, TTC16, PHIP, MDFIC, SAP30BP, MIR6815, CDC42EP1, DET1, CCDC181, ENSG00000233437, ZNF549, PHYHIPL, FBXO6, CS, SEC16A, TOMM5, FBXO17, KIAA0753, GRK4, ENSG00000225806, ENSG00000272967, TRPA1,
MS4A13, MIR4449, BRWD1P3, PHAF1, COBLL1, TLCD3B, PRCD, RN7SL530P, AL450992.1, AC231533.1, AL450267.1, C19orf25, ZNF234, MCF2L, ENSG00000281348, ATP7A, PAX5, PTGER4, NUDCD2, STARD6, ENSG00000150526, FNBP4, SNX16, GPR3, MFSD12,
DNAH12, LRRC43, ATG4D, RWDD4, IDUA, TACO1, AL445248.1, PARPBP, ENSG00000235636, LYSMD1, THTPA, AC104532.2, GDPGP1, IFT46, RNU6-1300P, ALKBH2, CBFB, AL451085.1, ATP8B1-AS1, C1QL1, AEBP2, ENSG00000260774, FAM81A, FER1L5, DYNLRB1,
SRGAP2C, WWP1-AS1, ZNF165, KCTD8, ENSG00000254333, PPARG, PRO1804, ENSG00000225727, RBBP7, ENSG00000241738, BCRP8, NDUFB7, GLYR1, CCL3L3, PRMT2, MIR4663, ENSG00000280186, RGMA, DMAC2L, DPAGT1, AFF3, ENSG00000243243, OVOL1, FAHD2B, CD99L2,
HSD11B1-AS1, ZNF664, SMPD4, ENSG00000277427, NAA20, NOMO2, SCN8A, SNORD55, ZNF169, ENSG00000267417, RNU1-78P, HAGH, ENSG00000280326, GPATCH4, DUSP26, TSACC, ZNF525, MIR548C, PKD1, EXPH5, NCR3, HNRNPH3, ADAMTS1, ENSG00000250900, LIFR,
ID3, ENSG00000225098, EGFR-AS1, RPS18P3, RNA5SP152, TMEM117, PAFAH1B3, ZNF519, RAD9B, AC015871.4, FICD, CFAP45, MICA, LINC01354, ENSG00000260274, AC008403.3, TPD52L2, PLEKHA7, AGPAT3, ENSG00000233307, IL16, DNAJC7, ACSL6-AS1, BAIAP2-DT, CR1L,
GPBP1, ENSG00000278982, CCZ1, RANGAP1, TANC1, PIK3IP1, H2BC7, UNC119B, EED, CUX2, AP2A1, ENSG00000166848, SYNE1, ERGIC2, NRBF2, ZDHHC17, NAP1L4, ZNF44, LAMA4, ENSG00000282968, CACNA1G, ENSG00000268870, MPP2, SVIP, HPF1,
CD2BP2, ENSG00000273106, ENSG00000260285, ENSG00000229782, ENSG00000235617, SH3TC1, NARS1, ENSG00000278966, TRIM40, FBXO33, RPL34-DT, DNAJC18, CDC45, ENSG00000230124, ENSG00000230612, SENP6, METTL17, PDXP, UBE2D3, AC108463.2, NDUFS7, PNPLA6, TNS3, VDR, SDHD,
SLC26A11, FAM216A, ALKBH3, PSIP1, ZFPM2, FAM222A-AS1, VPS33B-DT, DISP3, RHOC, RN7SL521P, UBIAD1, MAP3K6, SF3A3, DQX1, MINPP1, CPVL, MZT1, AL163953.1, ENSG00000255835, SDHAP1, AC016526.4, SLC35E2B, EBNA1BP2, LINC00158, COX11

Factor: RBPJ (recombination signal binding protein for immunoglobulin kappa J region)
